Smarca5 (SNF2 related chromatin remodeling ATPase 5)
Mus musculus, RegNetwork

Targets (17):
- Pou5f1 (POU domain, class 5, transcription factor 1)
- H3c14 (H3 clustered histone 14)
- H3f3a (H3.3 histone A)
- Baz2a (bromodomain adjacent to zinc finger domain, 2A)
- H3c10 (H3 clustered histone 10)
- Mxi1 (MAX interactor 1, dimerization protein)
- Nanog (Nanog homeobox)
- Foxp3 (forkhead box P3)
- Baz1a (bromodomain adjacent to zinc finger domain 1A)
- Baz1b (bromodomain adjacent to zinc finger domain, 1B)
- Gata1 (GATA binding protein 1)
- Esrrb (estrogen related receptor, beta)
- Aicda (activation-induced cytidine deaminase)
- Sox2 (SRY (sex determining region Y)-box 2)
- Tfcp2l1 (transcription factor CP2-like 1)
- L3mbtl2 (L3MBTL2 polycomb repressive complex 1 subunit)
- Rnf2 (ring finger protein 2)
